# NFXL1 (nuclear transcription factor, X-box binding like 1)

Organism: Homo sapiens
Source: ChEA3 tissue library, muscle
Content: genes co-expressed with the factor in samples of this tissue

Co-expressed genes (300):
CEP290, SMARCA5, BBX, SENP1, GMPS, TPR, NSD3, PLEKHA8, MIS18BP1, RSF1, CCNT1, CEP57, THOC2, ZMYM1, AQR, CAND1, MYO6, BRWD3, ATF2, POT1, SUV39H2, CEP120, PPAT, TENT4B, WDR75,
SMC3, GOLGB1, PIK3C2A, ZSCAN12, QSER1, MSH6, ZNF184, VIRMA, SMARCAD1, TOPBP1, RIMOC1, PKN2, CCDC6, PDS5A, ZNF286A, FNDC3A, TASOR, PRPF40A, KIF2A, WDHD1, PHF6, DDX50, SACM1L, CPAP, PTBP3,
ITCH, DNAJB14, RAD54B, TGS1, RAD18, TDP1, CSNK1G3, CPSF3, SLC36A4, RBM27, REST, UBXN7, RO60, ODR4, SPICE1, SIKE1, ZNF280C, XRN2, GDI2, NAP1L1, R3HCC1L, ZNF260, ETNK1, COG3, CEP295,
U2SURP, TRMT11, TMEM39A, WAPL, SUDS3, PHF14, TOPORS, TRIM33, CSTF3, ACAP2, TTC3, LRRC58, E2F5, APAF1, NUDCD1, ZUP1, TAF2, ZNF12, CAPRIN1, UBA6, ASCC3, SMARCC1, RLIM, KIAA0753, CCNC,
DCAF17, GATC, ZZZ3, SLC39A10, HMGXB4, HACD3, PWWP2A, NUP54, MANEA, PRR14L, ZDHHC13, NUDT21, ZNF182, RAB3GAP2, MOB1A, PRKCI, RPE, N4BP2, WDR48, LPGAT1, WRN, CTDSPL2, PALB2, BTAF1, SUPT16H,
PDZD8, RNMT, KIF20B, FAM117B, MASTL, RBAK, SP3, PTAR1, ASB7, RLF, BOD1L1, ETAA1, TCF20, CKAP5, BBS7, CCDC14, SOCS4, SET, SRBD1, PRMT9, AEBP2, MIB1, HAUS6, CD2AP, FIP1L1,
CCSAP, C18orf54, SS18, BAZ1B, MEX3C, HPS3, ARID4B, COPB2, GNAI3, ZNF281, RBBP8, GMCL1, PHF3, HEATR1, COG6, RBM39, SMAD5, DIS3, POLI, SF3B1, TCERG1, SUPT20H, HNRNPC, SUCO, ATF6,
SUPT3H, NUP155, NUP50, G2E3, CNOT1, FUBP1, CWC22, LRRC40, ZNF451, TMEM41B, SRPK2, ZNF654, KDM5B, TMED8, ZNF292, SELENOI, CANX, POLD3, SMC6, PAPOLA, MAGI3, INTS2, ATR, C5orf34, AKT3,
KIF18A, POC5, CBL, MATR3, PPP4R3A, BDP1, CEP162, NRAS, SINHCAF, CPNE3, ZCCHC7, PPIL4, DDX10, IGF2BP3, TNPO1, PMS2, VRK1, SBNO1, CENPE, CDC73, CHML, CBX5, SKIL, EIF3M, SMC5,
HSPA13, ARHGAP19, ZBTB41, NPAT, KIAA1586, AKAP11, NUP107, CCDC138, LEMD3, PGM2, KLHL42, CHEK1, CTC-359D24.3, PRKDC, SFXN1, DDX55, MTF2, SCRN1, SLF1, DHX15, PRPSAP2, MAPK1IP1L, PRRC2C, ARCN1, MLLT10,
THOC1, AP3M1, PMS1, AKAP10, ZNF614, GTF3C4, SLC35B4, PRELID3B, SEC23IP, LIN7C, DBF4, PIBF1, GFPT1, WDR35, SEC24A, ACTR8, WDR36, TMF1, TMTC3, MIER1, ANKRD17, SAXO6, PPIG, ARL6, MTMR2,
TRPC1, KNTC1, RBBP9, ERI1, KLHL9, ADNP2, SCLT1, TEX10, MED23, SRP72, XPO1, ARL13B, CEP135, GCC2, SASS6, ZNF625, MAN1A2, CEP152, EED, POGK, ZKSCAN8, PPWD1, EIF2S3, TAF1B, FAF2
